Organism: Dictyostelium discoideum
Source: Gene Ontology annotations
Aspect: cellular component
Evidence codes: IEA electronic annotation

Genes annotated directly (1):
- DDB_G0267590 (GRAM domain-containing protein): located in, IEA

Further genes annotated to more specific terms (49):
- DDB_G0288149 (hypothetical protein)
- lmpB (hypothetical protein)
- lmpC (hypothetical protein)
- wdr24 (WD40 repeat-containing protein)
- vatM (vacuolar ATPase transmembrane subunit)
- ctns (hypothetical protein)
- vatB (vacuolar H+ ATPase B subunit)
- DDB_G0283271 (DOMON related domain-containing protein)
- DDB_G0283355 (hypothetical protein)
- DDB_G0291275 (hypothetical protein)
- dicA (cytoplasmic dynein intermediate chain)
- bloc1s1 (GCN5-like 1 domain-containing protein)
- rab7A (Rab GTPase)
- DDB_G0281111 (hypothetical protein)
- DDB_G0267948 (hypothetical protein)
- vacB (prohibitin domain-containing protein)
- DDB_G0276673 (hypothetical protein)
- dhcA (cytoplasmic dynein heavy chain)
- DDB_G0292878 (hypothetical protein)
- vatD-2 (vacuolar ATPase subunit DVA41)
- DDB_G0292906 (hypothetical protein)
- DDB_G0286707 (colon cancer-associated Mic1-like domain-containing protein)
- amtB (ammonium transporter)
- lmpA (lysosomal integral membrane glycoprotein)
- DDB_G0272192 (hypothetical protein)
- cln5 (hypothetical protein)
- ragC (Ras-related GTP-binding protein)
- DDB_G0288569 (hypothetical protein)
- DDB_G0275773 (hypothetical protein)
- vamp7A (longin domain-containing protein)
- DDB_G0288949 (hypothetical protein)
- DDB_G0287405 (LMBR1-like conserved region-containing protein)
- rpkA (G-protein-coupled receptor family protein)
- DDB_G0276221 (hypothetical protein)
- DDB_G0279757 (hypothetical protein)
- bloc1s2 (biogenesis of lysosome-related organelles complex-1, subunit 2)
- DDB_G0293236 (hypothetical protein)
- cln3 (Batten's disease protein Cln3 family protein)
- vamp7B (longin domain-containing protein)
- amtA (ammonium transporter)
- DDB_G0271546 (hypothetical protein)
- vatD-1 (vacuolar ATPase subunit DVA41)
- DDB_G0280247 (hypothetical protein)
- sec13 (WD40 repeat-containing protein)
- rab14 (Rab GTPase)
- litaf (hypothetical protein)
- DDB_G0291161 (hypothetical protein)
- mfsd1 (major facilitator superfamily domain-containing protein 1)
- DDB_G0293074 (hypothetical protein)

GO term: lytic vacuole membrane
The lipid bilayer surrounding a lytic vacuole and separating its contents from the cytoplasm of the cell.
Identifier: GO:0098852
Parent terms: is a vacuolar membrane; part of lytic vacuole
Child terms with annotated genes: lysosomal membrane (49)
